# cardiolipin biosynthetic process

Organism: Gallus gallus
Source: Gene Ontology annotations
Aspect: biological process
Evidence codes: IBA biological aspect of ancestor; IEA electronic annotation

The chemical reactions and pathways resulting in the formation of cardiolipin, 1,3-bis(3-phosphatidyl)glycerol.

Genes annotated directly (4):
- CRLS1 (cardiolipin synthase 1): involved in, IBA; IEA
- PTPMT1 (protein tyrosine phosphatase, mitochondrial 1): involved in, IEA
- TAMM41 (TAM41 mitochondrial translocator assembly and maintenance homolog): involved in, IEA; IBA
- PGS1 (phosphatidylglycerophosphate synthase 1): involved in, IEA

Identifier: GO:0032049
Parent terms: is a phosphatidylglycerol biosynthetic process; is a cardiolipin metabolic process
